SW780
Homo sapiens, Harmonizome dataset CCLE Cell Line Gene CNV Profiles

disease: transitional cell carcinoma (Cell Line Ontology, CLO_0009199)

Set type: cell line
Association: gene-cell line associations by copy number variation of gene across cell lines
Measurement: copy number variation by microarray

High copy number (36):
- TPM3P9 (tropomyosin 3 pseudogene 9)
- ZNF761 (zinc finger protein 761)
- ZNF813 (zinc finger protein 813)
- CKMT1A (creatine kinase, mitochondrial 1A)
- FAT1 (FAT atypical cadherin 1)
- TLR3 (toll like receptor 3)
- NRXN1 (neurexin 1)
- CTNNB1 (catenin beta 1)
- CCDC110 (coiled-coil domain containing 110)
- UFSP2 (UFM1 specific peptidase 2)
- ANKRD37 (ankyrin repeat domain 37)
- PDLIM3 (PDZ and LIM domain 3)
- CFAP96 (cilia and flagella associated protein 96)
- LRP2BP (LRP2 binding protein)
- FLJ38576 (uncharacterized LOC651430)
- MTNR1A (melatonin receptor 1A)
- F11 (coagulation factor XI)
- CYP4V2 (cytochrome P450 family 4 subfamily V member 2)
- KLKB1 (kallikrein B1)
- F11-AS1 (F11 antisense RNA 1)
- CFAP97 (cilia and flagella associated protein 97)
- SLC25A4 (solute carrier family 25 member 4)
- SORBS2 (sorbin and SH3 domain containing 2)
- SNX25 (sorting nexin 25)
- NDUFAF5 (NADH:ubiquinone oxidoreductase complex assembly factor 5)
- ESF1 (ESF1 nucleolar pre-rRNA processing protein)
- SEL1L2 (SEL1L2 adaptor subunit of SYVN1 ubiquitin ligase)
- ATP11A (ATPase phospholipid transporting 11A)
- FAM149A (family with sequence similarity 149 member A)
- ERVV-1 (endogenous retrovirus group V member 1, envelope)
- ERVV-2 (endogenous retrovirus group V member 2, envelope)
- THSD7B (thrombospondin type 1 domain containing 7B)
- PDPR (pyruvate dehydrogenase phosphatase regulatory subunit)
- CHRNA7 (cholinergic receptor nicotinic alpha 7 subunit)
- SYNGR4 (synaptogyrin 4)
- KDELR1 (KDEL endoplasmic reticulum protein retention receptor 1)

Low copy number (803):
DENND1A SEMA3F SEMA3B IFRD2 HEMK1 FAM124B HYAL3 C3orf18 MIR4787 GNAI2 MIR147A NAA80 RBM5 RBM6 GNAT1 LSMEM2 NMRK1 DSTN SLC38A3 RBM5-AS1 OSTF1 CISH PLK5 RRBP1 HNRNPDL
ENOPH1 TMEM150C LINC00575 HPSE COQ2 HELQ MRPS18C ABRAXAS1 GPAT3 CUL3 MIR4439 PLAC8 THAP9 THAP9-AS1 CACNA2D2 ZMYND10 HYAL1 CYB561D2 TMEM115 NPRL2 TUSC2 HYAL2 RASSF1 MIR105-2 MIR767
MIR105-1 MAGEA1 MAPKAPK3 DOCK10 DOCK3 BANF2 FYCO1 ITPRIP MIR575 COPS4 SEC31A CETN2 GABRQ SPATA31A6 FAM47E LIN54 MAGEA3 FAM27C USP32P1 FCRL5 MAGEA12 GRXCR1 FHOD3 MIR452 MAGEA4
MAGEA10 CSAG1 NCMAP MGC27382 TGIF2LX HNRNPD MAGEA5P LOC100533997 NAV2 RLIM SLC16A2 UPRT PBDC1 PGK1 TAF9B CYSLTR1 MAGT1 COX7B PGAM4 TCEAL6 BEX5 NXF4 GPRASP2 NOX1 CSTF2
CPXCR1 XKRX GABRE SRPX2 CHMP6 MIR384 MAGEE1 TTC3P1 MAGEE2 ATP7A FGF16 FREM1 RAB40AL ARMCX5-GPRASP2 GPRASP1 LINC00630 GPRASP3 TMSB15A ARMCX5 ZMAT1 ARMCX2 ARMCX1 RPL36A HNRNPH2 BTK
GLA TIMM8A RPL36A-HNRNPH2 TAF7L ARMCX4 CENPI TRMT2B TMEM35A NAP1L3 FHAD1 BAIAP2-DT SYTL4 OR2T35 TNMD IFNA6 IFNA13 IFNA2 MIR4730 ENDOV NEXMIF ALKAL1 TENT5D TCEAL1 TCEAL3 TCEAL4
RAB40A MIR4328 RTL3 P2RY10 SH3BGRL UBE2DNL ARMCX6 ARMCX3 BEX2 TCEAL9 BEX3 TCEAL5 TCEAL7 TCEAL2 TCEAL8 BEX4 TSPAN6 FAM133A LOC100294362 PCDH19 SCD5 NPTX1 ANKRD20A4P MIR548M ZDHHC15
TMEM31 MORF4L2-AS1 MORF4L2 LPAR4 POU3F4 SATL1 POF1B ZNF711 NXF5 BEX1 DRP2 NSDHL FGF7P6 MAGEA6 ABCB7 BRWD3 LOC643486 RB1CC1 GPR174 HMGN5 ARL13A NEB IFNA8 IFNA1 LOC100507205
PLP1 ITM2A ATRX PABPC5 PRIM2 CYLC1 KLHL4 MIR31 PNMA5 HNRNPKP3 MIR129-2 MIR670 API5 SEC14L1P1 C11orf96 HSD17B12 ACCS RNF213 IFNE RAB9B GLRA4 HDX APOOL NXF3 TTC17
PNMA3 CCDC50 EXT2 ACCSL ALKBH3-AS1 ALKBH3 IFI30 PIK3R2 ALX4 MIR3973 MIR3188 JUND FJX1 MIR3189 GDF15 LRRC25 PGPEP1 LSM4 CR1 F2RL3 SIN3B LOC440896 SNORA68 JAK3 RPL18A
MAP1S UNC13A KCNN1 ARRDC2 IL12RB1 CHM TEKTL1 CASP14 MIR1470 WIZ PGLYRP2 RASAL3 SLC1A6 NRK OR7C1 OR7A10 OR7A5 MVB12A BST2 OCEL1 NR2F6 USE1 MRPL34 GTPBP3 DDA1
ANO8 NXNL1 ZNF333 OR7A17 USHBP1 BABAM1 ABHD8 ANKLE1 PLVAP OR7C2 SLC27A1 PGLS RAG1 RAG2 MPV17L2 TRAF6 CYP4F3 CYP4F22 IQCN LOC729966 SSBP4 ISYNA1 OR10H5 CYP4F24P OR10H3
HAUS8 OR10H4 TMEM185B INSL3 LINC00661 LINC00905 B3GNT3 FCHO1 NIBAN3 SPOCK3 NOTCH3 CHERP OR10H1 UCA1 C19orf44 TBX22 CCDC124 MAST3 SLC5A5 ST18 OR1I1 MIR639 DNAJB1 CSTF3-DT CSTF3
SYDE1 HACL2 TMEM221 HOMER3 DDX49 C11orf91 COPE DNASE2 JUNB RTBDN RNASEH2A PRDX2 MAST1 SNORD41 RAB3A GET3 TRIR BEST2 HOOK2 SYCE2 KLF1 GCDH FAM32A CYP4F8 COMP
CIB3 RAB8A HSH2D XRCC6P5 TRIM44 SMIM7 MIR1343 ELF5 REX1BD TMEM59L UBA52 FKBP8 KXD1 CRLF1 ELL PAX6 INHBB COLGALT1 EPHX3 BRD4 PALM3 PODNL1 DCAF15 IL27RA RLN3
CC2D1A BRME1 EIF3M CALR3 RCN1 DEPDC7 FBXO3 SPAG16 IER2 STX10 LYL1 TRMT1 NACC1 NDUFB7 CLEC17A HIPK3 LINC00294 FOXD4L6 ZNG1F FBXW9 MAN2B1 WDR83 WDR83OS DHPS SUGP2
TPM4 TNPO2 NR2C2AP RFXANK RAD23A GADD45GIP1 DAND5 GIPC1 PTGER1 FARSA NCAN HAPLN4 TM6SF2 CALR ADGRE5 DDX39A KLF2 KLHL26 CRTC1 EPS15L1 CAT PDE4C TMEM161A NWD1 MEF2B
CPAMD8 RALB GDF1 CERS1 RFX1 ADGRL1 ASF1B LOC100507373 LOC113230 PRKACA SAMD1 NANOS3 MIR24-2 MIR23AHG MIR181D MIR27A MIR181C MIR23A MRI1 C19orf53 YJU2B ZSWIM4 PRRG4 CCDC73 PAX6-AS1
CACNA1A LMO2 NAT10 BORCS8 BORCS8-MEF2B PGM5P2 NEUROG3 FAM241B ADGRE3 TACR2 FSHB ARL14EP MIR548AN ADGRE2 KIAA1549L PAX5 ZNF564 BAIAP2 ZNF791 PKN1 AP1M1 COMMD9 CD44 TMEM38A APIP
ARMC6 MYO9B CAPRIN1 IMMP1L TCP11L1 QSER1 ZNF442 ZNF799 NFIX TYSND1 SAR1A POLR2J3 MACROH2A2 TECR KCNA4 AIFM2 AKAP8 DCDC1 OR10H2 IFTAP ZNF709 CILP2 NDUFA13 YJEFN3 TSSK6
SUGP1 UPF1 PAMR1 SLC25A42 EHF SLC5A12 ZNF433 ZNF763 ZNF491 ZNF440 LIN7C BBOX1 CCDC34 BDNF-AS NPFFR1 RPTOR AKAP8L GABRA3 MAU2 RPA4 PDHX PCBD1 SGPL1 FIBIN ZNF833P
ZNF823 UNC5B-AS1 ZNF563 ZNF439 ZNF441 SLC29A3 BDNF PPA1 PRF1 NODAL EIF4EBP2 ZNF682 VSIR SLC1A2 LPAR2 GMIP PBX4 OR51A2 MUC15 ZNF627 ZNF20 MPPED2 ZNF878 ZNF69 MIR610
PSAP PALD1 TSPAN15 RPS6KA6 LINC00663 ATP13A1 ZNF101 MIR4322 EIF3G S1PR2 DNMT1 SNORD105 SNORD105B P2RY11 SHFL RTL4 CALCB CALCA COPB1 CYP4F11 PTH WT1 ACP5 ARHGAP11B RNU6-16P
ZNF625 ZNF44 ZNF788P ZNF136 ZNF625-ZNF20 ZNF700 MIR3680-2 MIR3680-1 TBATA LGR4 KIF18A BLNK ZNF653 ODAD3 ELAVL3 ELOF1 PRKCSH CNN1 ECSIT RGL3 EPOR SWSAP1 ZNF253 LCOR ZNF443
SLC35E1 CD59 CYP2R1 PDE3B RDH8 RASSF10 PARG ABTB2 ZNF844 TMEM205 RAB3D PLPPR2 ANGPTL8 DNTT OPALIN ZNF93 TIMM29 YIPF2 ZNF90 ZNF506 LDHA SAA1 SAA4 SAA2 MIR199A1
TMED1 LOC494141 SAA2-SAA4 SAAL1 SAA3P MRGPRX3 TRAP1 MIR1181 BTBD10 LRRC37A4P PPAN-P2RY11 PPAN C3P1 TYK2 CDC37 LINC00958 RRAS2 PSMA1 OGDHL C10orf53 WT1-AS PDE4A CCDC159 KANK2 CDKN2D
KRI1 MIR1238 ATG4D S1PR5 TM9SF3 C11orf58 MIR638 NUDT4B LOC100131564 PIK3C2A MRGPRX4 KCNC1 MYOD1 TPH1 C19orf38 CARM1 CYP4F2 TSG101 LDHAL6A IGSF22 TMEM86A SPTY2D1 MISFA UEVLD LDLRAD3
PRR5L MRPL4 ICAM1 COL5A3 ANGPTL6 FDX2 ZGLP1 RAVER1 ZNF726 BMAL1 OR7G3 OR7G1 FBXL12 ZNF846 ZNF812P ZNF414 UBL5 PIN1 PRAM1 ZNF559 ZNF699 ZNF559-ZNF177 ZNF177 OR7E24 OR7D4
ZNF561 ZNF561-AS1 ZNF266 ZNF562 OR7D2 ZNF426 UNC5B MBD3L1 MUC16 PARVA OR1M1 OR7G2 ADAMTS10 SPC24 RPS28 TSPAN16 NDUFA7 DOCK6 PGBD3 SLC18A3 DRGX MIR1270 ZNF486 AP1M2 CD320
C10orf71 ZNF558 OR2Z1 ACTL9 FANCF ELP4 ZNF493 LINC00664 USH1C NUCB2 NCR3LG1 OR7E14P LOC641367 ZNF100 FCGR1CP TMED5 CCDC18 ZNF430 SNORD21 SNORA66 RPL5 MIR4748 LDHC QTRT1 GATAD2A
FAM170B TMEM273 GTF2H1 VSTM4 CCDC179 SLC44A2 GAS2 CERS4 HAVCR1P1 ICAM4 ICAM5 ZNF85 LOC100288637 CFAP58 MARCHF2 RAB11B ANGPTL4 MIR4999 RAB11B-AS1 HNRNPM C10orf105 ZNF121 ZNF560 LOC440028 SWAP70
ZNF714 ZNF431 ERCC6 COL13A1 HERC4 SIRT1 DNAJC12 GSTO1 MIR4482 MIR609 SFR1 COL17A1 MIR936 SLK PIK3AP1 UPK3BL1 POLR2J2 ZNF708 RPS13 HPS5 DNM2 HDIP1 MTRNR2L8 MIR4485 PBLD
HNRNPH3 ATOH7 MTF2
